# Behavioral Variant Of Frontotemporal Dementia

Organism: Homo sapiens
Source: Harmonizome dataset DisGeNET Gene-Disease Associations
Set type: disease
Association: gene-disease associations curated from genetic association studies
Measurement: genetic association by data aggregation from genome-wide association and other genetic association studies

Genes (33):
- CHI3L1 (chitinase 3 like 1)
- LAMC2 (laminin subunit gamma 2)
- APOC1 (apolipoprotein C1)
- TOMM40 (translocase of outer mitochondrial membrane 40)
- TBK1 (TANK binding kinase 1)
- VCP (valosin containing protein)
- AKR1C4 (aldo-keto reductase family 1 member C4)
- TMEM106B (transmembrane protein 106B)
- PSEN1 (presenilin 1)
- C9orf72 (C9orf72-SMCR8 complex subunit)
- NEFL (neurofilament light chain)
- MOBP (myelin associated oligodendrocyte basic protein)
- CSF2 (colony stimulating factor 2)
- TREM2 (triggering receptor expressed on myeloid cells 2)
- SLC6A4 (solute carrier family 6 member 4)
- RAP1GAP (RAP1 GTPase activating protein)
- TPSG1 (tryptase gamma 1)
- RUNX1T1 (RUNX1 partner transcriptional co-repressor 1)
- SYNM (synemin)
- CHMP2B (charged multivesicular body protein 2B)
- APP (amyloid beta precursor protein)
- SOD1 (superoxide dismutase 1)
- MAPT (microtubule associated protein tau)
- GBA1 (glucosylceramidase beta 1)
- APOE (apolipoprotein E)
- SQSTM1 (sequestosome 1)
- SLC25A20 (solute carrier family 25 member 20)
- DCTN1 (dynactin subunit 1)
- GRN (granulin precursor)
- TARDBP (TAR DNA binding protein)
- FUS (FUS DNA/RNA binding protein)
- SMUG1 (single-strand-selective monofunctional uracil-DNA glycosylase 1)
- IGFALS (insulin like growth factor binding protein acid labile subunit)

Link: https://www.disgenet.org/browser/0/1/0/C4011788
